Organism: Rattus norvegicus
Source: Gene Ontology annotations
Aspect: molecular function
Evidence codes: IBA biological aspect of ancestor; IDA direct assay; IEA electronic annotation; ISO sequence orthology; ISS sequence or structural similarity; TAS traceable author statement

Genes annotated directly (13):
- Abca1 (ATP binding cassette subfamily A member 1): enables, TAS PMID:12746305; IDA PMID:12909583; IBA
- Abcb4 (ATP binding cassette subfamily B member 4): enables, ISS; IBA; ISO
- Abcb9 (ATP binding cassette subfamily B member 9): enables, TAS PMID:14709908; IEA
- Abcc2 (ATP binding cassette subfamily C member 2): enables, ISS; IEA; ISO
- Abcc3 (ATP binding cassette subfamily C member 3): enables, IDA PMID:10362653; IEA; ISO
- Abcc4 (ATP binding cassette subfamily C member 4): enables, IEA; ISS; ISO
- Abcc5 (ATP binding cassette subfamily C member 5): enables, ISS
- Abcd1 (ATP binding cassette subfamily D member 1): enables, IEA; ISS; IBA; ISO
- Abcd2 (ATP binding cassette subfamily D member 2): enables, ISS; IBA; IEA; ISO
- Abcd3 (ATP binding cassette subfamily D member 3): enables, TAS PMID:11883951; IEA; IBA; ISO
- Abcg2 (ATP binding cassette subfamily G member 2): enables, TAS PMID:15255930; ISS; IBA; ISO
- Abcg5 (ATP binding cassette subfamily G member 5): enables, ISS; IBA; IEA; ISO
- Abcg8 (ATP binding cassette subfamily G member 8): enables, ISS; IBA; IEA; ISO

Genes annotated directly: enables, IBA (19):
- Abca12 (ATP binding cassette subfamily A member 12)
- Abca14 (ATP-binding cassette, subfamily A (ABC1), member 14)
- Abca15 (ATP-binding cassette, subfamily A (ABC1), member 15)
- Abca16 (ATP-binding cassette, subfamily A (ABC1), member 16)
- Abca17 (ATP-binding cassette, subfamily A (ABC1), member 17)
- Abca2 (ATP binding cassette subfamily A member 2)
- Abca3 (ATP binding cassette subfamily A member 3)
- Abca5 (ATP binding cassette subfamily A member 5)
- Abca6 (ATP binding cassette subfamily A member 6)
- Abca7 (ATP binding cassette subfamily A member 7)
- Abca8a (ATP-binding cassette, subfamily A (ABC1), member 8a)
- Abca9 (ATP binding cassette subfamily A member 9)
- Abcb1b (ATP-binding cassette, sub-family B member 1B)
- Abcb5 (ATP binding cassette subfamily B member 5)
- Abcb7 (ATP binding cassette subfamily B member 7)
- Abcb8 (ATP binding cassette subfamily B member 8)
- Abcg3l2 (ATP-binding cassette, subfamily G (WHITE), member 3-like 2)
- Abcg3l4 (ATP-binding cassette, subfamily G (WHITE), member 3-like 4)
- Gbp6 (guanylate binding protein family member 6)

Genes annotated directly: enables, ISO (4):
Abcb1a, Abcc6, Abcc9, Ralbp1

Further genes annotated to more specific terms (81):
AABR07005775.1 Abca13 Abca4 Abca8 Abcb10 Abcb11 Abcb6 Abcc1 Abcc10 Abcc12 Abcc8 Abcd4 Abcg1 Abcg3 Abcg3l1 Abcg3l3 Abcg4 Ang Anxa5 Atp12a Atp13a1 Atp13a2 Atp13a3 Atp13a4 Atp13a5
Atp1a1 Atp1a2 Atp1a3 Atp1a4 Atp1b1 Atp1b2 Atp1b3 Atp2a1 Atp2a2 Atp2a3 Atp2b1 Atp2b2 Atp2b3 Atp2b4 Atp2c1 Atp2c2 Atp4a Atp5f1b Atp6v0a1 Atp6v0a2 Atp6v0a4 Atp6v0b Atp6v0c Atp6v0d1 Atp6v0d2
Atp6v0e1 Atp6v0e2 Atp6v1a Atp6v1b1 Atp6v1b2 Atp6v1c1 Atp6v1c2 Atp6v1d Atp6v1e1 Atp6v1e2 Atp6v1f Atp6v1g1 Atp6v1g2 Atp6v1g3 Atp6v1h Atp7a Atp7b Cftr ENSRNOG00000065235 Kcnj11 Kcnj8 Lmbrd1 LOC134480646 Myh9 Ralbp1l1
Ralbp1l3 Slc36a1 Tap1 Tap2 Tcirg1 Tmem94

GO term: ATPase-coupled transmembrane transporter activity
Primary active transporter of a solute across a membrane, via the reaction: ATP + H2O = ADP + phosphate, to directly drive the transport of a substance across a membrane. The transport protein may be transiently phosphorylated (P-type transporters), or not (ABC-type transporters and other families of transporters). Primary active transport occurs up the solute's concentration gradient and is driven by a primary energy source.
Identifier: GO:0042626
Synonyms: ATP-coupled transmembrane transporter activity; ATP-dependent transmembrane transporter activity; ATPase activity, coupled to transmembrane movement of substances
Parent terms: is a primary active transmembrane transporter activity; is a ATP-dependent activity
Child terms with annotated genes: ATPase-coupled monoatomic cation transmembrane transporter activity (58); ATPase-coupled carboxylic acid transmembrane transporter activity (3); ATPase-coupled lipid transmembrane transporter activity (7); ATPase-coupled ion transmembrane transporter activity (26); P-type transmembrane transporter activity (29); ABC-type transporter activity (61)
